# mitotic DNA replication leading strand elongation

Organism: Candida dubliniensis CD36
Source: Gene Ontology annotations
Aspect: biological process
Evidence codes: IEA electronic annotation

Any leading strand elongation that is involved in mitotic cell cycle DNA replication.

Genes annotated directly (1):
- POL2 (DNA polymerase epsilon catalytic subunit): acts upstream of or within, IEA

Identifier: GO:1903460
Synonyms: leading strand elongation involved in DNA replication involved in S phase involved in mitotic cell cycle; leading strand elongation involved in DNA replication involved in S-phase involved in mitotic cell cycle; leading strand elongation involved in mitotic DNA replication; leading strand elongation involved in mitotic nuclear cell cycle DNA replication
Parent terms: is a leading strand elongation; is a DNA strand elongation involved in mitotic DNA replication
